Organism: Rattus norvegicus
Source: Gene Ontology annotations
Aspect: biological process
Further genes annotated only to more specific terms: 1019
Evidence codes: IEA electronic annotation; ISO sequence orthology

Genes annotated directly (5):
- Ckap5 (cytoskeleton associated protein 5): acts upstream of or within, ISO
- Strap (serine/threonine kinase receptor associated protein): involved in, IEA; ISO
- Shq1: involved in, ISO
- Snrpf (small nuclear ribonucleoprotein polypeptide F): involved in, IEA
- LOC108350623 (small nuclear ribonucleoprotein F-like): involved in, IEA

GO term: protein-RNA complex assembly
The aggregation, arrangement and bonding together of proteins and RNA molecules to form a ribonucleoprotein complex.
Identifier: GO:0022618
Synonyms: ribonucleoprotein complex assembly; RNA-protein complex assembly; RNP complex assembly
Parent terms: is a protein-containing complex assembly; is a protein-RNA complex organization; part of ribonucleoprotein complex biogenesis
Child terms with annotated genes: ribosomal large subunit assembly (31); ribosomal small subunit assembly (27); spliceosomal complex assembly (203); mRNA branch site recognition (57); generation of catalytic spliceosome for first transesterification step (5); generation of catalytic spliceosome for second transesterification step (2); formation of quadruple SL/U4/U5/U6 snRNP (670); spliceosomal snRNP assembly (730); spliceosome conformational change to release U4 (or U4atac) and U1 (or U11) (1); spliceosomal conformational changes to generate catalytic conformation (8); small nucleolar ribonucleoprotein complex assembly (9); formation of translation preinitiation complex (9); formation of cytoplasmic translation initiation complex (16); mRNA splice site recognition (122); small-subunit processome assembly (3); 90S preribosome assembly (1); RISC complex assembly (12); assembly of large subunit precursor of preribosome (1); telomerase holoenzyme complex assembly (6)
